# congenital disorder of glycosylation type IIt

Organism: Rattus norvegicus
Source: Rat Genome Database disease ontology annotations
Evidence codes: ISO sequence orthology

A congenital disorder of glycosylation type II that is characterized by global developmental delay, poor overall growth, severely impaired intellectual development with absent language, and behavioral abnormalities and that has material basis in homozygous mutation in the GALNT2 gene on chromosome 1q41.

Genes annotated directly (1):
- Galnt2 (polypeptide N-acetylgalactosaminyltransferase 2): ISO from OMIM; ISO from ClinVar PMID:25741868

Identifier: DOID:0051049
Synonyms: CDG2T; CDG IIt; CDGIIt
Parent terms: is a congenital disorder of glycosylation type II; is a autosomal recessive disease
